Organism: Homo sapiens
Source: DSigDB
Evidence: approved drug, PubChem bioassay activity

Targets (2):
- CYP2D6 (cytochrome P450 family 2 subfamily D member 6 (gene/pseudogene)): IC50 1.8 uM; Potency 2.5119 uM; IC50 3.4 uM
- SLC6A4 (solute carrier family 6 member 4): IC50 0.00271 uM

Compound: dextromethorphan
